# resistance to chemicals: decreased (cysteine)

Organism: Candida albicans SC5314
Source: Candida Genome Database phenotype annotations

Genes whose perturbation gives this phenotype (2):
- ZCF2 (Zcf2p): null, homozygous diploid, classical genetics PMID:23417561
- SSU1 (Ssu1p): null, homozygous diploid, classical genetics PMID:23417561

Parent terms: is a resistance to chemicals: decreased
